Organism: Canis lupus familiaris
Source: Gene Ontology annotations
Aspect: molecular function
Evidence codes: IEA electronic annotation

Genes annotated directly (1):
- TALDO1: enables, IEA

GO term: transaldolase activity
Catalysis of the reaction: sedoheptulose 7-phosphate + D-glyceraldehyde 3-phosphate = D-erythrose 4-phosphate + D-fructose 6-phosphate.
Identifier: GO:0004801
Synonyms: sedoheptulose-7-phosphate:D-glyceraldehyde-3-phosphate glyceronetransferase activity
Parent terms: is a transketolase or transaldolase activity
